Organism: Danio rerio
Source: Gene Ontology annotations
Aspect: molecular function
Evidence codes: IBA biological aspect of ancestor

Genes annotated directly (1):
- calcrlb: enables, IBA

GO term: calcitonin gene-related peptide receptor activity
Combining with a calcitonin gene-related polypeptide (CGRP) to initiate a change in cell activity.
Identifier: GO:0001635
Synonyms: calcitonin gene-related polypeptide receptor activity; CGRP receptor
Parent terms: is a calcitonin family receptor activity
